negative regulation of embryonic development
Homo sapiens, Gene Ontology annotations

Any process that stops, prevents, or reduces the frequency, rate or extent of embryonic development.

Identifier: GO:0045992
Synonyms: down regulation of embryonic development; down-regulation of embryonic development; downregulation of embryonic development
Parent terms: is a regulation of embryonic development; is a negative regulation of developmental process; is a negative regulation of multicellular organismal process
Regulates: negatively regulates embryo development
Child terms with annotated genes: negative regulation of dermatome development (1)
Aspect: biological process
Evidence codes: ISS sequence or structural similarity

Genes annotated directly (1):
- RPS6KA6 (ribosomal protein S6 kinase A6): involved in, ISS

Further genes annotated to more specific terms (1):
- SFRP2 (secreted frizzled related protein 2)
